microRNA set: NREP
Species: Homo sapiens
Database: miEAA, miRTarBase mature

microRNAs (14):
- hsa-miR-192-5p
- hsa-miR-215-5p
- hsa-miR-219a-1-3p
- hsa-miR-29b-3p
- hsa-miR-3190-3p
- hsa-miR-3613-5p
- hsa-miR-3617-5p
- hsa-miR-4752
- hsa-miR-571
- hsa-miR-6077
- hsa-miR-641
- hsa-miR-6833-5p
- hsa-miR-7-5p
- hsa-miR-98-5p
